ARID5B (AT-rich interaction domain 5B)
Homo sapiens, ChEA3 tissue library, endocrine glands

Content: genes co-expressed with the factor in samples of this tissue

Co-expressed genes (300):
GFOD1 CPEB1 SLC25A48 PDGFA HEPACAM RASGEF1B RP11-113I24.1 LMOD3 LPAR4 NCALD HMGN1P14 PLAG1 GBP1P1 ZNF688 CACNA1A GMFB TNFSF13B SCYL3 SINHCAFP3 KLLN ZNG1E PHACTR1 AC000367.1 ST8SIA1 GPR85
AC006509.7 PPM1N MAFF FGF23 ZNF26 PCDHGA10 FZD7 PRRG3 LYPD4 RBFOX3 UBTFL11 MARCHF6 KCNJ2 MTHFD2P1 KLRK1 PLEKHA3 APOOL KAT7 SPATA4 CNKSR2 CELF4 PLD5 HNF4A RP11-38O23.4 MOGAT3
ZNF302 RPSAP48 BMPR1B EFNA5 LIN52 RP11-680E19.1 KCNJ3 DNAJB5P1 HS3ST1 DLX6 USP8 BACH2 NMD3 ANKRD1 BTN3A2 EEF1A1P31 DDX4 MIXL1 DIS3L GPR35 RP11-43P5.1 MYADML CLDN11 B3GAT2 FAM124A
GDPGP1 STK31 DPPA3 CDH19 VRK3 RPGRIP1 GPM6A CYP2C19 RNF168 SRGAP1 RP3-499B10.3 UBE2N ZBTB8A SLC3A1 ARHGEF26 DAW1 HS3ST3B1 ESRRB RP11-462B18.1 EMX2 TCL1B MSR1 KCNJ15 RPS6KA6 SENP5
SLC2A4 SCGB2A2 AC104389.2 CARMIL1 SCIN ADAMTS4 AFMID AC073055.2 LCMT2 IL1RAPL1 PPM1K SEPTIN12 NEUROD2 RAB12 MAST4 ITPRIPL1 DNMT3A NOG KNL1 BTBD7P1 NHSL1 DPP6 ZNF345 WIPF3 MYOG
RBM22P2 RP1-34L19.1 LRRC69 RPL12P13 PRRT2 HIF3A RP11-324H7.1 HTATSF1P1 NABP1 MSX1 TTC39C PDCD4 TRIM13 ATAD3C ARID3A RNF122 TEX11 AC008686.1 EYA1 RHOXF2B GRM3 NKX3-1 DNAH3 RPL23AP15 BUB1B
NEDD4L AC005086.2 ARHGAP42P5 BUB3P1 SENP2 RP11-312J18.5 CFAP251 RRN3P3 ZNF121 RAD54L2 GPM6B CHST5 RP11-484L7.1 RP11-694O4.1 FGF8 RP11-628J14.1 ANKS1B ZIC1 PCDHB1 LPAR3 NPM1P40 CD47 NOX4 BUB1 LAMB4
AL353898.1 SCN11A DPPA4 H4C15 RP11-93O17.2 DCUN1D3 SUSD5 RP11-354K4.1 AXL NTNG1 MAEL CCDC28A-AS1 RHEBL1 GJD2 CDKL1 RP11-44M6.3 KHDC3L SIX3 ME2 PCDH9 RP11-111M22.2 LIPH ZNG1C KCNH6 RP11-473P24.2
MED19 MARCKSL1P2 CHMP4B H2AC1 RP13-93L13.2 MTND4P6 RP11-257K9.8 CDIN1 FANCD2 CTD-2521M24.4 ZNF490 THRB SP110 PKP2 UBE2D4 FOXP1 TCL1A SYT14 SLITRK5 PAX5 CLN8 SLITRK2 KCNMB1 MYO15A RBM8B
SLC60A2P1 TTC17 PGBD4 TPM4P1 RPS3AP46 SHOX APOBEC3D IL10 SENP7 BROX METTL2A UBXN2A ZC3HAV1 CNOT9 SFI1 BTBD9 BCDIN3D MORN3 MARVELD2 TUBB8 CICP27 RIT1 CCR6 EXOSC6 CEP43
SALL4 CCDC170 TFAP4 RP11-290O12.1 PRAME BNIP3P28 IL5RA GRIN2A CCNI2 TDRD12 ADRB1 MLLT3 GPR83 SPIB ACVR2B CRIPT TPH1 AKAP5 LLNLF-187D8.1 LRRC4C HYCC2 LUZP4 AURKB CDC20B SLC30A7
PIAS2 RPS24P13 CCNB1IP1 RP5-928E24.4 MIX23 VAV1 LRTM1 DNAJC21 RPS4XP9 PPP5D1P RNF152 SRGAP2B EMP2 RPS6P21 SPATA22 CYLC2 DCD ONECUT3 USP9YP3 NOVA1 FAM133A FCRL2 UBTFL9 SCRG1 RP11-617J18.1
